Organism: Homo sapiens
Source: miEAA, NPInter mature

microRNAs (50):
- hsa-miR-192-3p
- hsa-miR-378d
- hsa-miR-513a-3p
- hsa-miR-570-3p
- hsa-miR-30e-3p
- hsa-miR-374c-5p
- hsa-miR-211-3p
- hsa-miR-455-3p
- hsa-miR-204-3p
- hsa-miR-33b-3p
- hsa-miR-378i
- hsa-miR-376a-3p
- hsa-miR-3184-3p
- hsa-miR-3163
- hsa-miR-377-3p
- hsa-miR-151a-3p
- hsa-miR-378a-5p
- hsa-miR-188-3p
- hsa-miR-489-3p
- hsa-miR-215-5p
- hsa-miR-218-1-3p
- hsa-miR-378h
- hsa-miR-577
- hsa-miR-30b-3p
- hsa-miR-9-5p
- hsa-miR-425-5p
- hsa-miR-518c-3p
- hsa-miR-423-5p
- hsa-miR-31-5p
- hsa-miR-30d-3p
- hsa-miR-326
- hsa-miR-422a
- hsa-miR-452-3p
- hsa-miR-382-5p
- hsa-miR-330-3p
- hsa-miR-551b-3p
- hsa-miR-378b
- hsa-miR-499a-3p
- hsa-miR-216b-5p
- hsa-miR-378c
- hsa-miR-299-3p
- hsa-miR-140-3p
- hsa-miR-6866-3p
- hsa-miR-548e-3p
- hsa-miR-378e
- hsa-miR-6835-3p
- hsa-miR-376b-3p
- hsa-miR-431-5p
- hsa-miR-548a-3p
- hsa-miR-378f

microRNA set: CUL3
